# GO0055085 transmembrane transport

Organism: Rattus norvegicus
Source: miEAA, miRWalk GO mature

microRNAs (7):
rno-miR-1-3p, rno-miR-100-5p, rno-miR-223-3p, rno-miR-30a-3p, rno-miR-383-5p, rno-miR-99a-5p, rno-miR-99b-5p
